# PD242172

Organism: Homo sapiens
Source: Probes & Drugs

Targets (4):
- BCAT2 (branched chain amino acid transaminase 2): biochemical pActivity 4.2
- AMPC: biochemical pActivity 6.2
- LMNA (lamin A/C): biochemical pActivity 4.45
- HPGD (15-hydroxyprostaglandin dehydrogenase): biochemical pActivity 4.6
